Organism: Homo sapiens
Source: miEAA, miRTarBase mature

microRNAs (27):
- hsa-miR-1266-5p
- hsa-miR-1343-3p
- hsa-miR-3121-3p
- hsa-miR-3199
- hsa-miR-365a-5p
- hsa-miR-365b-5p
- hsa-miR-3664-3p
- hsa-miR-370-3p
- hsa-miR-4476
- hsa-miR-4518
- hsa-miR-4698
- hsa-miR-4712-3p
- hsa-miR-5692a
- hsa-miR-580-3p
- hsa-miR-6077
- hsa-miR-615-5p
- hsa-miR-626
- hsa-miR-6742-3p
- hsa-miR-6783-3p
- hsa-miR-6798-5p
- hsa-miR-6852-5p
- hsa-miR-6876-3p
- hsa-miR-6876-5p
- hsa-miR-6893-3p
- hsa-miR-8052
- hsa-miR-8063
- hsa-miR-939-3p

microRNA set: SPRED3
